# PMC6547541-13059 2019 1713 MOESM2 ESM.xlsx-Eig UP-Unnamed 35

Organism: Homo sapiens
Source: Enrichr library Rummagene signatures
Set type: gene sets mined from supplementary tables of open-access papers
Resource: https://rummagene.com/

Labelled up (13):
- NCK2 (NCK adaptor protein 2)
- PF4 (platelet factor 4)
- PF4V1 (platelet factor 4 variant 1)
- RGMA (repulsive guidance molecule BMP co-receptor a)
- RGS3 (regulator of G protein signaling 3)
- RUNDC3A (RUN domain containing 3A)
- SHMT1 (serine hydroxymethyltransferase 1)
- SPTBN4 (spectrin beta, non-erythrocytic 4)
- TESC (tescalcin)
- TMC6 (transmembrane channel like 6)
- TRIM6 (tripartite motif containing 6)
- TXN (thioredoxin)
- UNC13A (unc-13 homolog A)

Study: PMC6547541
